toll-like receptor 3 signaling pathway (GO:0034138)
Homo sapiens, miEAA, GO Annotations indirect mature

microRNAs (151):
hsa-let-7a-5p, hsa-let-7b-5p, hsa-let-7c-5p, hsa-let-7d-5p, hsa-let-7e-5p, hsa-let-7f-5p, hsa-let-7g-5p, hsa-let-7i-5p, hsa-miR-1-3p, hsa-miR-1180-3p, hsa-miR-1224-3p, hsa-miR-1226-5p, hsa-miR-1249-5p, hsa-miR-1250-3p, hsa-miR-1253, hsa-miR-125a-3p, hsa-miR-1303, hsa-miR-1305, hsa-miR-1321, hsa-miR-142-5p, hsa-miR-148a-3p, hsa-miR-148b-3p, hsa-miR-151a-5p, hsa-miR-151b, hsa-miR-152-3p,
hsa-miR-218-5p, hsa-miR-24-3p, hsa-miR-26b-5p, hsa-miR-29b-2-5p, hsa-miR-302c-3p, hsa-miR-30a-3p, hsa-miR-30d-3p, hsa-miR-30e-3p, hsa-miR-3126-5p, hsa-miR-3140-3p, hsa-miR-3155a, hsa-miR-3155b, hsa-miR-3163, hsa-miR-3190-5p, hsa-miR-335-3p, hsa-miR-335-5p, hsa-miR-338-3p, hsa-miR-340-3p, hsa-miR-340-5p, hsa-miR-3663-5p, hsa-miR-3927-3p, hsa-miR-3929, hsa-miR-3934-5p, hsa-miR-4276, hsa-miR-4285,
hsa-miR-4435, hsa-miR-4446-5p, hsa-miR-4454, hsa-miR-4458, hsa-miR-4478, hsa-miR-4500, hsa-miR-4502, hsa-miR-4510, hsa-miR-4517, hsa-miR-4524a-3p, hsa-miR-4649-3p, hsa-miR-4650-3p, hsa-miR-4684-5p, hsa-miR-4739, hsa-miR-4756-5p, hsa-miR-4779, hsa-miR-4786-5p, hsa-miR-4795-3p, hsa-miR-484, hsa-miR-485-5p, hsa-miR-495-3p, hsa-miR-4999-3p, hsa-miR-5008-5p, hsa-miR-520f-3p, hsa-miR-548a-5p,
hsa-miR-548ab, hsa-miR-548ac, hsa-miR-548ad-5p, hsa-miR-548ae-3p, hsa-miR-548ae-5p, hsa-miR-548ah-3p, hsa-miR-548aj-3p, hsa-miR-548ak, hsa-miR-548am-3p, hsa-miR-548am-5p, hsa-miR-548ap-5p, hsa-miR-548aq-3p, hsa-miR-548aq-5p, hsa-miR-548ar-5p, hsa-miR-548as-5p, hsa-miR-548au-5p, hsa-miR-548av-5p, hsa-miR-548ay-5p, hsa-miR-548b-5p, hsa-miR-548bb-3p, hsa-miR-548bb-5p, hsa-miR-548c-3p, hsa-miR-548c-5p, hsa-miR-548d-3p, hsa-miR-548d-5p,
hsa-miR-548h-3p, hsa-miR-548h-5p, hsa-miR-548i, hsa-miR-548j-3p, hsa-miR-548j-5p, hsa-miR-548k, hsa-miR-548l, hsa-miR-548o-5p, hsa-miR-548w, hsa-miR-548x-3p, hsa-miR-548y, hsa-miR-548z, hsa-miR-5587-5p, hsa-miR-559, hsa-miR-5590-3p, hsa-miR-5683, hsa-miR-5688, hsa-miR-576-3p, hsa-miR-595, hsa-miR-6089, hsa-miR-6127, hsa-miR-6129, hsa-miR-6130, hsa-miR-6131, hsa-miR-6133,
hsa-miR-615-3p, hsa-miR-636, hsa-miR-648, hsa-miR-6734-5p, hsa-miR-6741-5p, hsa-miR-6770-5p, hsa-miR-6771-3p, hsa-miR-6797-5p, hsa-miR-6800-5p, hsa-miR-6801-5p, hsa-miR-6827-3p, hsa-miR-6831-5p, hsa-miR-6834-5p, hsa-miR-6843-3p, hsa-miR-6848-3p, hsa-miR-6849-3p, hsa-miR-6866-5p, hsa-miR-6875-5p, hsa-miR-6884-5p, hsa-miR-7-5p, hsa-miR-764, hsa-miR-769-5p, hsa-miR-8054, hsa-miR-877-5p, hsa-miR-9-5p,
hsa-miR-98-5p
